Organism: Homo sapiens
Source: Gene Ontology annotations
Aspect: biological process
Evidence codes: IBA biological aspect of ancestor; IDA direct assay; IEA electronic annotation; IMP mutant phenotype; ISS sequence or structural similarity; TAS traceable author statement

Genes annotated directly (11):
- ARPP19 (cAMP regulated phosphoprotein 19): involved in, IDA PMID:9653196
- CTDSPL2 (CTD small phosphatase like 2): involved in, IDA PMID:28851713; IEA
- DDB1 (damage specific DNA binding protein 1): involved in, ISS; IEA
- FOXO1 (forkhead box O1): involved in, IDA PMID:17024043; IDA PMID:25009184; IBA; IEA
- MIR103A1 (microRNA 103a-1): involved in, ISS (occurs in liver)
- MIR107 (microRNA 107): involved in, ISS (occurs in liver) PMID:24000013
- NNMT (nicotinamide N-methyltransferase): involved in, ISS; IEA
- PPARGC1A (PPARG coactivator 1 alpha): involved in, TAS PMID:12588810; IDA PMID:19651776
- PTPN2 (protein tyrosine phosphatase non-receptor type 2): involved in, ISS
- SIRT1 (sirtuin 1): involved in, IDA PMID:15692560; IDA PMID:23142079; IDA PMID:30193097; IEA
- SIRT7 (sirtuin 7): involved in, IMP PMID:28655758

Genes annotated directly: involved in, IBA (4):
GCG PRKAG2 PRKAG1 PRKAG3

Genes annotated directly: involved in, IEA (4):
CREB1 CRY1 DGAT2 PRKACA

GO term: positive regulation of gluconeogenesis
Any process that activates or increases the frequency, rate or extent of gluconeogenesis.
Identifier: GO:0045722
Synonyms: up regulation of gluconeogenesis; up-regulation of gluconeogenesis; upregulation of gluconeogenesis
Parent terms: is a regulation of gluconeogenesis; is a positive regulation of biosynthetic process; is a positive regulation of glucose metabolic process
Regulates: positively regulates gluconeogenesis
